Organism: Candida parapsilosis CDC317
Source: Gene Ontology annotations
Aspect: biological process
Evidence codes: IEA electronic annotation

Genes annotated directly (1):
- CPAR2_102720 (uncharacterized protein): acts upstream of or within, IEA

Further genes annotated to more specific terms (2):
CPAR2_805730, CPAR2_107070

GO term: endoplasmic reticulum tubular network organization
A process that is carried out at the cellular level which results in the assembly, arrangement of constituent parts, or disassembly of the endoplasmic reticulum (ER) tubular network. The ER tubular network is the ER part that that has membranes with high curvature in cross-section.
Identifier: GO:0071786
Synonyms: endoplasmic reticulum tubular network organisation; ER tubular network organisation; ER tubular network organization
Parent terms: is a endoplasmic reticulum organization
Child terms with annotated genes: endoplasmic reticulum tubular network membrane organization (2)
